Organism: Danio rerio
Source: Gene Ontology annotations
Aspect: biological process
Evidence codes: IBA biological aspect of ancestor; IEA electronic annotation; ISS sequence or structural similarity

Genes annotated directly (8):
- gck (glucokinase (hexokinase 4)): involved in, IBA
- mtnr1ba (melatonin receptor type 1Ba): involved in, IBA
- mtnr1bb (melatonin receptor 1Bb): involved in, IBA
- rfx3 (regulatory factor X, 3 (influences HLA class II expression)): involved in, ISS
- rfx6 (regulatory factor X, 6): involved in, ISS
- syt7a (synaptotagmin VIIa): involved in, IEA
- syt7b (synaptotagmin VIIb): involved in, IEA
- uqcc2 (ubiquinol-cytochrome c reductase complex assembly factor 2): involved in, ISS

Further genes annotated to more specific terms (8):
- gcgb (glucagon b)
- mcu (mitochondrial calcium uniporter)
- aacs (acetoacetyl-CoA synthetase)
- si:dkey-206f10.1 (si:dkey-206f10.1)
- si:dkey-211g8.9 (si:dkey-211g8.9)
- si:ch211-132f19.7 (si:ch211-132f19.7)
- gcga (glucagon a)
- chga (chromogranin A)

GO term: regulation of insulin secretion
Any process that modulates the frequency, rate or extent of the regulated release of insulin.
Identifier: GO:0050796
Parent terms: is a regulation of protein secretion; is a regulation of peptide hormone secretion
Regulates: regulates insulin secretion
Child terms with annotated genes: positive regulation of insulin secretion (9); negative regulation of insulin secretion (1); regulation of insulin secretion involved in cellular response to glucose stimulus (3)
